Swi5-Sfr1 complex
Dictyostelium discoideum, Gene Ontology annotations

A conserved DNA recombinase mediator complex that contains two Swi5 monomers and one Sfr1 monomer in Schizosaccharomyces, or orthologs thereof (e.g. Sae3p and Mei5p in Saccharomyces).

Identifier: GO:0032798
Synonyms: Sae3-Mei5 complex
Parent terms: is a DNA recombinase mediator complex; is a nuclear protein-containing complex; part of nuclear chromosome; part of chromatin
Aspect: cellular component
Evidence codes: IBA biological aspect of ancestor

Genes annotated directly (1):
- DDB_G0293624 (hypothetical protein): part of, IBA
